MNGIE (Mitochondrial Neurogastrointestinal Encephalopathy)
Mus musculus, PathWhiz, Enrichment Map gene sets

Identifier: PW000190
Note: members projected from human orthologs

Genes (23):
- Ak3 (adenylate kinase 3)
- Cad (carbamoyl-phosphate synthetase 2, aspartate transcarbamylase, and dihydroorotase)
- Cant1 (calcium activated nucleotidase 1)
- Cda (cytidine deaminase)
- Cmpk2 (cytidine/uridine monophosphate kinase 2)
- Ctps1 (cytidine 5'-triphosphate synthase 1)
- Dctd (dCMP deaminase)
- Dhodh (dihydroorotate dehydrogenase)
- Dpyd (dihydropyrimidine dehydrogenase)
- Dpys (dihydropyrimidinase)
- Dut (deoxyuridine triphosphatase)
- Gda (guanine deaminase)
- Itpa (inosine triphosphatase (nucleoside triphosphate pyrophosphatase))
- Nme6 (NME/NM23 nucleoside diphosphate kinase 6)
- Nt5c2 (5'-nucleotidase, cytosolic II)
- Rrm2 (ribonucleotide reductase M2)
- Rrm2b (ribonucleotide reductase M2 B (TP53 inducible))
- Tk1 (thymidine kinase 1)
- Tymp (thymidine phosphorylase)
- Tyms (thymidylate synthase)
- Uckl1 (uridine-cytidine kinase 1-like 1)
- Upb1 (ureidopropionase, beta)
- Upp2 (uridine phosphorylase 2)
